microRNA set: ZNF652
Species: Homo sapiens
Database: miEAA, NPInter mature

microRNAs (62):
hsa-miR-378e, hsa-miR-30a-3p, hsa-miR-181c-3p, hsa-miR-4458, hsa-miR-135b-5p, hsa-miR-142-3p, hsa-miR-181a-3p, hsa-miR-543, hsa-miR-31-3p, hsa-miR-378d, hsa-miR-15a-3p, hsa-miR-15b-5p, hsa-miR-98-5p, hsa-miR-16-1-3p, hsa-miR-15b-3p, hsa-miR-9-5p, hsa-miR-378a-5p, hsa-miR-4262, hsa-miR-135b-3p, hsa-miR-503-3p, hsa-miR-30c-1-3p, hsa-miR-4500, hsa-miR-196a-3p, hsa-miR-103a-2-5p, hsa-miR-199b-5p,
hsa-miR-497-3p, hsa-miR-196b-3p, hsa-miR-424-3p, hsa-miR-195-3p, hsa-miR-409-3p, hsa-miR-493-3p, hsa-miR-215-5p, hsa-miR-378a-3p, hsa-miR-4319, hsa-miR-1306-3p, hsa-miR-155-3p, hsa-miR-125a-3p, hsa-miR-181b-5p, hsa-miR-422a, hsa-miR-135a-5p, hsa-miR-30e-3p, hsa-miR-3139, hsa-miR-6838-5p, hsa-miR-205-5p, hsa-miR-30b-3p, hsa-miR-217-5p, hsa-miR-125b-1-3p, hsa-miR-28-3p, hsa-miR-489-3p, hsa-miR-378c,
hsa-miR-30d-3p, hsa-miR-181d-5p, hsa-miR-647, hsa-miR-378h, hsa-miR-708-3p, hsa-miR-192-3p, hsa-miR-378i, hsa-miR-378b, hsa-miR-424-5p, hsa-miR-7-2-3p, hsa-miR-421, hsa-miR-378f
